Set: PRB3
Species: Homo sapiens
Database: Harmonizome dataset NURSA Protein-Protein Interactions
Description: proline-rich protein BstNI subfamily 3. The protein encoded by this gene is a proline-rich salivary protein. It is a major constituent of parotid saliva. This protein is proposed to act as a bacterial receptor. This gene and five other genes that also encode salivary proline-rich proteins (PRPs), as well as a gene encoding a lacrimal gland PRP, form a PRP gene cluster in the chromosomal 12p13 region. [provided by RefSeq, Jul 2008] (NCBI Entrez Gene Database, 5544)
Link: http://www.ncbi.nlm.nih.gov/gene/5544
Set type: interacting protein
Association: protein-protein associations by co-occurrence of proteins in complexes recovered using IP-MS
Measurement: protein complex by immuno-precipitation followed by mass spectrometry

Genes (3):
- NEB (nebulin)
- SEC31A (SEC31 homolog A, COPII component)
- SEC13 (SEC13 homolog, nuclear pore and COPII component)
